# Truxal

Organism: Homo sapiens
Source: Probes & Drugs

Targets (8):
- CASP1 (caspase 1): biochemical pActivity 4.6
- CYP1A2 (cytochrome P450 family 1 subfamily A member 2): biochemical pActivity 5.6
- CYP2C19 (cytochrome P450 family 2 subfamily C member 19): biochemical pActivity 4.8
- CYP2D6 (cytochrome P450 family 2 subfamily D member 6 (gene/pseudogene)): biochemical pActivity 5.6
- CYP3A4 (cytochrome P450 family 3 subfamily A member 4): biochemical pActivity 4.8
- FFP: biochemical pActivity 4.75
- LEF: biochemical pActivity 5.15
- LMNA (lamin A/C): biochemical pActivity 4.82
